Organism: Homo sapiens
Source: ChEA3 tissue library, pancreas
Content: genes co-expressed with the factor in samples of this tissue

Co-expressed genes (300):
TIMM50, TFAP2C, AKT2, HMX3, GABBR2, NF2, MED29, FOXO1B, ESX1, SYT9, TIAL1, ITPRIPL1, HMX2, HOXC10, PAF1, PRR35, SUPT5H, RP11-126O22.1, BARX1, TBX1, BMS1P8, DDX43, ZNF546, FBL, OSTM1,
RP1-302G2.5, HOXC13, H3P4, SOWAHC, PSMC4, CEND1, TRIM6, CYB5R2, VAX1, HOXC12, PITX3, KCNQ5, HOXC11, SENP3, MOSMO, HTR1B, CTB-14A14.2, ZNF695, PRAME, FBXO17, MFGE8, OOEP, CARD18, MERTK, TMEM278,
HHIPL2, POLR1E, DDIAS, FKBP1A, SLC35F2, RP11-561N12.5, FBXO27, CLTA, ELOVL2, EID2, TPX2, RPS16, WASF1, RBM24, FANCD2, NXN, ZNHIT6, KIF25, SAMD4B, DLL3, CBX3, BCL10, KCTD7, SLC10A4, KHSRPP1,
FMR1, KLHL5, DLX6, NRG2, CEP85, CCDC87, SENP2, MICB, FIGN, CRIPTOP7, KPNB1, TRIM59, RP11-126O22.11, RGS20, CACNG2, ARHGAP11A, SKIDA1, ARHGAP29, RUMY2, DAW1, UBE2S, DLX2, NRIP3, BASP1, RP11-501C14.7,
MELK, RP11-126O22.10, ADRB1, CHORDC1, CCNP, CYP26C1, CA8, GNA12, CEP55, AC013461.1, CIMAP1D, ACP7, EIF4G2, FAM43B, LRFN1, ZNF878, MIR1915HG, FZD9, NFKBIB, QKI, CDC7, ZNF780B, CTPS1, RP1-292B18.1, TMEM41B,
MTFR1, EIF3K, WNT3, RP11-125H8.1, RP11-145E5.5, RP11-126O22.9, PCDH9, RP11-146E13.5, RP11-126O22.8, ZFP69, CENPVL1, RP11-141O19.1, FRMD5, RP11-126O22.2, PPP1R14A, IFNL3P1, HOXC6, MYBL1, AGBL2, RACGAP1, CCP110, AVPR2, ASCC1, ANLN, PAX2,
B4GALNT1, PABIR2, SVIL2P, RRM2, FOXG1, HAPLN3, GRHPR, PLEKHG2, TP53TG3B, PLAGL2, RP11-71B7.1, CIP2A, FSCN1, CENPVL3, CELF5, YWHAQP7, EFR3B, WEE1, NETO2, CBX1, KCTD1, TUBBP10, DRAP1, KXD1, FAM220A,
GTF2IRD2P1, ALYREF, CEP20, ZNF860, IMPDH1P6, FGF18, BIRC5, CCNJL, TSPY5P, RP11-534I8.1, GNAQP1, LARP1BP1, CDIN1, GALNT7, RP11-329N22.2, EIF3EP1, CBL, RUMY4, FGF8, POM121L2, CDCA5, RP11-1217F2.22, CDC42SE1, RP11-66N5.2, RP11-266E8.2,
KIF23, OR2AG2, UBE2HP1, PPP1R12BP1, RPL7AP69, CTD-2299E8.1, RP11-480O10.2, TNNT1, VN1R8P, FARSBP1, RP11-159K7.1, RP5-964H19.2, CDY7P, KRTAP5-4, MTHFD2P1, PPM1N, RP11-93O17.2, RP11-638L3.4, SEC63P2, PRAMEF17, RPS5P7, MSX1, RP6-159A1.2, EMX2, WIF1,
GBP1P1, RPS20P35, RP11-532L16.1, AK6P2, RPS3AP46, PSMC1P3, RP11-420K14.1, CTD-3233P19.8, AC025263.3, SLC35G3, ZNF736P11Y, CTD-2062F14.2, RP11-382J24.2, OR2H2, SCUBE1, OR7E55P, HMGN1P14, ERBB4, RP5-928E24.4, GPR85, RP3-455H14.1, RP4-775C13.1, AC004386.4, RP11-126O22.7, TPT1P12,
CGAS, LMO3, RPGRIP1, SLC26A2, CYCSP35, SLC25A48, RP11-703I16.3, BRD7P1, RP11-307L3.2, MTATP8P2, DNAJB5P1, MTND4P13, RPL22P18, RP11-104C4.6, RP11-350G24.2, OR7E148P, RP11-472B18.1, RP11-548N1.1, CCT6A, OR8B5P, TBR1, CTAGE12P, HNRNPA1P47, UBE2NL, ZNF72BP,
AC091493.1, SDAD1P2, AC090453.1, RP11-43P5.1, GRM3, OR7E35P, ZNF66, RP13-383K5.4, MYOG, GCM1, EIF5A2, EPB41L2, RP11-364M6.1, VEZF1P1, MIX23, HTATSF1P1, UBASH3B, ERHP1, RP11-113I24.1, NIPA1, RP11-309P22.1, AC008686.1, NDUFB4P2, CDKL1, DASS-23B5.1

Transcription factor: DLX3 (distal-less homeobox 3)
